Cell type: Pluripotent cell, Ovary
Species: Mus musculus
Database: CellMarker 2.0
Papers: Dissecting the initiation of female meiosis in the mouse at single-cell resolution. Cellular and molecular life sciences : CMLS 2020 (PMID 32367190)
Tissue: Ovary
Condition: normal

Marker genes (3):
- Pou5f1 (POU domain, class 5, transcription factor 1): experiment (PMID 32367190)
- Sox2 (SRY (sex determining region Y)-box 2): experiment (PMID 32367190)
- Utf1 (undifferentiated embryonic cell transcription factor 1): experiment (PMID 32367190)
